# Increased Lung Tissue Damping (MP:0011047)

Organism: Mus musculus
Source: Enrichr library KOMP2 Mouse Phenotypes 2022
Set type: genes associated with a phenotype
Resource: https://www.mousephenotype.org/

Genes (10):
Adk, Amelx, Fam167a, Fam185a, Gdf6, Krt33a, Ltn1, Ptchd4, Rnf208, Sox14
